Effector CD8-positive, Alpha-Beta T cell - Blood
Homo sapiens, Enrichr library HuBMAP ASCTplusB augmented 2022

Set type: marker genes of a cell type
Resource: https://hubmapconsortium.github.io/ccf-asct-reporter/

Genes (104):
TRDC, SCML4, CD27, KLRB1, KLRK1, CTSW, GRAP2, TRAV13-1, TRAC, CD3E, GATA3, TRAV8-2, BCL11B, CCL4L2, TRBV2, UBASH3A, TRBV29-1, CD2, FGFBP2, TRAV9-2, GZMM, ICOS, SIRPG, CCL3L3, TC2N,
CAMK4, CCL4, NLRC3, PVRIG, TRBV5-1, PCED1B, SH2D1A, CD3D, CCR7, CD3G, SAMD3, IL24, TRBV7-9, GZMK, LBH, TRAV29DV5, GIMAP5, ITK, TBX21, MAL, TRBV7-2, TRBC2, CD5, TRBV19, TRBV9,
CD6, TRAT1, ZAP70, NELL2, TRAV12-2, TRBV20-1, SIT1, PRF1, TRAV17, FCMR, SH2D2A, CCL3, TRAV12-3, CD96, TRAV13-2, IL2RB, GZMB, LCK, CD40LG, SKAP1, TCF7, TRAV12-1, PYHIN1, TRAV4, TMEM204,
LEF1, CCL5, IL32, CD247, SLAMF6, TRAV8-6, TRAV21, SEPTIN1, RP11-23J18.1, TIGIT, TRBV6-5, IKZF3, TRBV3-1, GNLY, SPOCK2, SYTL3, HOPX, GZMA, TRAV19, STAT4, LTB, CD28, GZMH, CD8B, CD8A,
APOBEC3G, THEMIS, ZNF831, TRBC1
